SCHIZOPHRENIA, BIPOLAR DISORDER OR RECURRENT MDD X SEX INTERACTION
Homo sapiens, Enrichr library GWAS Catalog 2025

Set type: genes mapped to variants associated with a trait
Resource: https://www.ebi.ac.uk/gwas

Genes (24):
ACTRT2, ADAM12, ADAMTS19, AJAP1, CARD11, CSRP2, DCHS2, E2F7, EIF3M, ENPP6, FBXO28, FHIT, GNA12, LRP1B, NCBP3, OLFM3, PAK5, PLPP4, SLC6A6, TES, TFEC, THSD4, TTC34, ZPLD1
